Organism: Schizosaccharomyces pombe
Source: Gene Ontology annotations
Aspect: molecular function
Evidence codes: IEA electronic annotation; ISS sequence or structural similarity

Genes annotated directly (1):
- aga1 (glutamate N-acetyltransferase): enables, IEA; ISS

GO term: L-glutamate N-acetyltransferase activity, acting on acetyl-L-ornithine as donor
Catalysis of the reaction: N2-acetyl-L-ornithine + L-glutamate = N-acetyl-L-glutamate + L-ornithine.
Identifier: GO:0004358
Synonyms: 2-N-acetyl-L-ornithine:L-glutamate N-acetyltransferase activity; acetyl-L-glutamate:acetyl-L-ornithine transacetylase activity; acetylglutamate-acetylornithine transacetylase activity; acetylglutamic-acetylornithine transacetylase activity; acetylornithine glutamate acetyltransferase activity; alpha-N-acetyl-L-ornithine:L-glutamate N-acetyltransferase activity
Parent terms: is a L-amino-acid N-acetyltransferase activity
